Organism: Homo sapiens
Source: ChEA3 tissue library, lung
Content: genes co-expressed with the factor in samples of this tissue

Co-expressed genes (300):
FREM1 PTPRD UNC5C FREM2 ADGRB3 SULT1E1 RSPO2 MEOX2 FAT4 TET1 PIEZO2 ROBO2 ZNF711 ZNF423 ADGRL2 LIFR TMEM132C PRDM6 PTCH1 GUCY1A2 COL21A1 NAALAD2 NFIB ZNF608 HECTD2
NREP SOX5 EGFEM1P ARHGAP28 ZNF300P1 CNTN3 DACH1 GAB1 VCAN WNT2 TRIM24 NYNRIN ZNF532 COL24A1 GRIA2 HBG2 ZNF704 HFM1 APLNR SCN7A ZEB2 DAZ1 DAZ4 TRIM71 PRSS35
SETBP1 ADGRL3 CACHD1 ZNF354C MECOM WNK3 ETV5 ACSS3 PLP1 NKD1 CSRNP3 NR2F1 STAB2 GATA5 KAT6B TRIL ZNF730 GPC3 EDNRA BMPR1A MPDZ ROR1 ZIM2 TGFB3 NUDT4
PTH1R FGFR2 RASL12 NHSL1 DAZ2 SMARCA5 DACT1 TBX4 GLI3 PHYHIPL GFRA2 FAT3 APCDD1 FAM162B COLEC12 PLAGL1 COL14A1 RAPGEF2 RGS7BP SMAD4 BMP5 MEST CDO1 GATA6 ARHGAP20
ZNF662 PRDM11 ST6GALNAC3 RXRG GDF10 NR2F2 SALL2 SEMA3E ZNF334 ITGA8 RAVER2 EP300 SLIT2 H1-1 MAML2 RBM5 PHC1 ANKRD50 SLC1A2 SALL4 SEMA6A ITGA9 ZNF135 TCF4 GHRL
KLHL3 FOXP2 FBN3 DDX17 CPXM1 LIN7A CNTFR OR2A3P ZMYM4 NLGN1 FNBP1L BMPER BMPR2 ANKRD6 LGR5 STOX2 KCNT2 AXIN2 PLEKHH2 CTNNA3 TIA1 CLCN5 HPSE2 CAPN6 EPB41L2
CTD-2265D6.2 KDR PGR PABPC4L ARSDP1 KIDINS220 PYGO1 OCA2 BMP3 KLHL14 ZNRF3 SPATA6 DYRK1A APC UBN2 SLC7A3 PIK3C2A PLPPR4 ZKSCAN8 MEIS1 TOP2B AC021876.4 FUT9 COL6A6 PARD3B
EDN3 TUT4 NGB RP11-648L3.1 SP7 PGAP1 SHISA6 CCDC14 LAMA4 USP51 MIB1 PLXDC2 CCDC8 RP11-162G10.1 YAP1 MYH10 ABCA8 NID1 KMT5B GUCY1A1 HMCN1 MLLT10 ARMCX4 TCF21 BTBD3
GHR GPRASP1 MMP16 AGTR1 PREX2 GPRASP2 HHIP LARGE1 SPECC1L DCHS1 TLE2 EMID1 SIM2 PRDM16 ABI2 SLC4A4 SESN3 SMAD9 SLC25A27 FAM184A RUNX1T1 SMTNL2 DPY19L3 MTR LGI2
UTRN PDS5B CADPS2 MAGI1 ZNF154 DOP1A SETD2 ZSCAN23 TDRP RFX7 ENPEP ZFYVE16 IL17RD TTC3 LAMA2 NHLRC2 TET2 SPON1 PBRM1 L1TD1 ZFYVE9 DCC MAP3K1 ROBO1 EPHA7
SCAF8 PHF3 TNFRSF19 PCDH12 ZBTB37 OTUD3 WDR19 HYDIN2 CYYR1 ZNF248 PLEKHG1 ZNF418 RABGAP1 KIAA1143 SP1 FAM13C SEMA3D BLOC1S5-TXNDC5 ZNF43 SHROOM4 DDX6 ADH1B SOS1 TSHZ2 TTC28
DICER1 SLC38A11 SPANXN2 DMD ZMYM3 DMTF1 ATP9A TBX5 ITSN1 NEUROD4 ZKSCAN1 ZBTB34 NDN CABLES1 GRK3 FZD1 CCND2 BPTF HEPH ADCY8 RBMS3 RP11-255H23.2 GS1-600G8.4 UBTD2 PTPRG

Transcription factor: PEG3 (paternally expressed 3)
